# future forebrain

Organism: Mus musculus
Source: Alliance of Genome Resources curated wild-type expression
Aspect: anatomical structure
Further genes annotated only to more specific terms: 8881

Genes expressed here (292):
- Abi2: (TS16, RNA in situ) PMID:10995551
- Acss2: (TS15, RNA in situ) PMID:12049778
- Adamts6: (TS15, RT-PCR) PMID:38388531
- Adap2 (ArfGAP with dual PH domains 2): (TS15, RNA in situ) PMID:24711647
- Adm: (TS15, knock-in reporter) PMID:11149956
- Akap13: (TS15, immunohistochemistry) PMID:20139090
- Alkbh1: (TS15, RNA in situ) PMID:21072209
- Anxa2: (TS15, RT-PCR) PMID:38388531
- Aplnr: (TS15, RNA in situ) PMID:10473142
- Arhgef16: (TS16, RNA in situ) PMID:14613977
- Armcx2: (TS15, RNA in situ) PMID:15759267
- Ascl1: (TS15, RNA in situ) PMID:9152013; (TS15, RNA in situ) PMID:8217843; 1 more
- Atosb: (TS15, RT-PCR) PMID:38388531
- B130002B16Rik: (TS15, RNA in situ) PMID:23515577
- Bmp4 (bone morphogenetic protein 4): (TS15, RNA in situ) PMID:10409502; (TS15, RNA in situ) PMID:12361972; 1 more
- Bmp5: (TS15, RNA in situ) PMID:9187146; (TS15, RNA in situ) PMID:10079236
- Bmp6 (bone morphogenetic protein 6): (TS15, RNA in situ) PMID:9187146
- Bmp7: (TS15, RNA in situ) PMID:19393343; (TS15, RNA in situ) PMID:9187146; 2 more
- Bok: (TS15, RNA in situ) PMID:29775594
- Brd2: (TS15, RNA in situ) PMID:19301389
- C5ar1: (TS15, RNA in situ) PMID:23420882
- Capn3: (TS15, immunohistochemistry) PMID:12634108
- Carm1: (TS15, RNA in situ) PMID:19598128
- Casp3: (TS16, immunohistochemistry) PMID:10230788; (TS16, immunohistochemistry) PMID:33959612; 2 more
- Ccng1: (TS15, RNA in situ) PMID:32984348
- Cd96: (TS15, RNA in situ) PMID:17847009; (TS16, RNA in situ) PMID:17847009
- Cdca4 (cell division cycle associated 4): (TS15, RNA in situ) PMID:16546331
- Cdh6: (TS15, RNA in situ) PMID:9486530; (TS15, RNA in situ) PMID:9126293
- Cdk12: (TS15, RNA in situ) PMID:24999027
- Cdk13: (TS15, RNA in situ) PMID:24999027
- Cenpt (centromere protein T): (TS15, RT-PCR) PMID:38388531
- Cep164: (TS15, knock-in reporter) PMID:31990917
- Chac1: (TS15, RNA in situ) PMID:22445366
- Chrdl1 (chordin-like 1): (TS15, RNA in situ) PMID:11118896
- Cited2: (TS15, knock-in reporter) PMID:15750185
- Cldn6: (TS15, RNA in situ) PMID:14613977; (TS15, RNA in situ) PMID:18213590
- Cnbp: (TS16, RNA in situ) PMID:12706888
- Col2a1: (TS15, RNA in situ) PMID:9119111
- Ctnnd2: (TS15, RNA in situ) PMID:16973151; (TS16, RNA in situ) PMID:16973151; 1 more
- Cttn: (TS15, immunohistochemistry) PMID:10589677
- Dach1: (TS15, RNA in situ) PMID:10502109; (TS15, RNA in situ) PMID:9915577
- Dach2: (TS15, RNA in situ) PMID:11287190
- Dag1: (TS15, immunohistochemistry) PMID:17676646
- Dbx1: (TS15, RNA in situ) PMID:1355604
- Dennd1a (DENN domain containing 1A): (TS15, RNA in situ) PMID:30884041
- Dhx15: (TS15, immunohistochemistry) PMID:34654883
- Dll1: (TS15, RNA in situ) PMID:34698766; (TS15, RNA in situ) PMID:9272948
- Dll3: (TS15, RNA in situ) PMID:9272948
- Dlx2: (TS16, RNA in situ) PMID:8098616
- Dlx5: (TS15, RNA in situ) PMID:9763476
- Dmbx1: (TS15, RNA in situ) PMID:11914943
- Dmrta2 (doublesex and mab-3 related transcription factor like family A2): (TS15, RNA in situ) PMID:21576465
- Dnah11: (TS16, RNA in situ) PMID:27340223
- Draxin: (TS15, knock-in reporter) PMID:27649978
- Dscam: (TS16, RNA in situ) PMID:11237714
- Dusp6: (TS15, RNA in situ) PMID:12128234
- E2f1 (E2F transcription factor 1): (TS15, RNA in situ) PMID:9376316
- E2f2: (TS15, RNA in situ) PMID:9376316
- E2f5: (TS15, RNA in situ) PMID:9376316
- Eda: (TS16, RNA in situ) PMID:10534613
- Efnb2: (TS15, RNA in situ) PMID:7651410
- Eftud2: (TS15, RNA in situ) PMID:31276534
- Emb: (TS15, RNA in situ) PMID:14613977
- Emx2: (TS16, RNA in situ) PMID:1352754; (TS16, RNA in situ) PMID:1353865; 4 more
- Epha3: (TS15, RNA in situ) PMID:11403717; (TS15, RNA in situ) PMID:7522971
- Epha4: (TS15, RNA in situ) PMID:11403717; (TS15, RNA in situ) PMID:7522971
- Epha7: (TS15, RNA in situ) PMID:8541219; (TS15, RNA in situ) PMID:8806819
- Ephb1: (TS15, RNA in situ) PMID:11403717
- Ephb2: (TS15, RNA in situ) PMID:15804564; (TS15, RNA in situ) PMID:11403717
- Ephb4: (TS15, RNA in situ) PMID:11403717
- Epor (erythropoietin receptor): (TS16, immunohistochemistry) PMID:11807041
- Erbb3: (TS15, RNA in situ) PMID:25038043
- Erbb4: (TS16, RNA in situ) PMID:10588865; (TS15, RNA in situ) PMID:7477376
- Etv5: (TS15, RNA in situ) PMID:11578874
- Eya4: (TS15, RNA in situ) PMID:19606496
- Fat1: (TS15, RNA in situ) PMID:10741417
- Fgf15: (TS15, RNA in situ) PMID:12915315
- Fgf18: (TS15, RNA in situ) PMID:31290205
- Fgf8: (TS16, RNA in situ) PMID:7583127; (TS16, RNA in situ) PMID:9620767; 16 more
- Fgfr1 (fibroblast growth factor receptor 1): (TS16, RT-PCR) PMID:12460940
- Fgfr2: (TS15, RNA in situ) PMID:14602678; (TS16, RT-PCR) PMID:12460940
- Fgfr3: (TS16, RT-PCR) PMID:12460940; (TS15, RNA in situ) PMID:14602678
- Fktn: (TS15, RNA in situ) PMID:12408965
- Flrt1: (TS15, RNA in situ) PMID:16872596
- Flrt3: (TS15, RNA in situ) PMID:16872596
- Foxa1: (TS15, RNA in situ) PMID:8187630
- Foxa2: (TS15, RNA in situ) PMID:9655799; (TS15, RNA in situ) PMID:8187630
- Frzb: (TS15, RNA in situ) PMID:9671940
- Fscn1 (fascin actin-bundling protein 1): (TS15, RNA in situ) PMID:15465486
- Fuz: (TS15, RNA in situ) PMID:21840926
- Fzd5: (TS15, RNA in situ) PMID:17582687
- Fzd8: (TS15, RNA in situ) PMID:15261835
- Gadd45g: (TS15, RNA in situ) PMID:21843656
- Gas1: (TS15, RNA in situ) PMID:11231094; (TS15, RNA in situ) PMID:34698766
- Gbx2: (TS15, RNA in situ) PMID:8601031
- Gjc1: (TS15, knock-in reporter) PMID:10903175; (TS16, RNA in situ) PMID:10381888
- Gjd2: (TS15, RNA in situ) PMID:11117498
- Gldc: (TS15, RNA in situ) PMID:25736695
- Gli1 (GLI-Kruppel family member GLI1): (TS15, RNA in situ) PMID:34698766
- Glis3: (TS16, RNA in situ) PMID:14500813
- Gna13: (TS15, RNA in situ) PMID:18924241
- Gpc3: (TS15, RNA in situ) PMID:17107664
- Gpc4: (TS15, RNA in situ) PMID:17107664; (TS15, RNA in situ) PMID:22761013
- Gpx4: (TS15, RNA in situ) PMID:16684775; (TS15, RNA in situ) PMID:16458079; 1 more
- Grhl3: (TS15, RNA in situ) PMID:17720888
- Gtf2ird1: (TS15, RNA in situ) PMID:10861001; (TS15, knock-in reporter) PMID:17239664
- H13: (TS15, RNA in situ) PMID:24063864
- Hc (hemolytic complement): (TS15, RNA in situ) PMID:23420882
- Hes3: (TS16, RNA in situ) PMID:9152013
- Hes5: (TS15, RNA in situ) PMID:34698766
- Hes6 (hairy and enhancer of split 6): (TS15, RNA in situ) PMID:10851137
- Hesx1: (TS15, RNA in situ) PMID:10882526
- Hey1: (TS15, RNA in situ) PMID:10415358
- Hipk1: (TS15, RT-PCR) PMID:22095214
- Hnrnpu: (TS15, RNA in situ) PMID:14613977
- Hs2st1: (TS16, RT-PCR) PMID:12460940
- Hs6st1: (TS16, RT-PCR) PMID:12460940
- Hs6st2: (TS16, RT-PCR) PMID:12460940
- Hs6st3: (TS16, RT-PCR) PMID:12460940
- Hspa5: (TS15, immunohistochemistry) PMID:20637498
- Ier3 (immediate early response 3): (TS15, RT-PCR) PMID:38388531
- Ift57: (TS15, RNA in situ) PMID:17027958
- Il17rd: (TS16, RNA in situ) PMID:11960706
- Impa1: (TS15, RNA in situ) PMID:23205734
- Impa2: (TS15, RNA in situ) PMID:23205734
- Islr2: (TS15, RT-PCR) PMID:38388531
- Itga6: (TS15, RNA in situ) PMID:8573717
- Kcnt2: (TS15, RT-PCR) PMID:38388531
- Kctd5: (TS15, RNA in situ) PMID:42093611; (TS15, RNA in situ)
- Kif13a: (TS15, RNA in situ) PMID:11374900
- Lef1: (TS15, RNA in situ) PMID:37091972
- Lfng: (TS15, RNA in situ) PMID:16061358
- Lhx2: (TS15, RNA in situ) PMID:10518547
- Lhx5: (TS15, RNA in situ) PMID:9022063; (TS15, RNA in situ) PMID:34272393
- Lhx6: (TS15, RNA in situ) PMID:10393337
- Limk1: (TS15, RNA in situ) PMID:8541208
- Lix1: (TS15, RNA in situ) PMID:12638132
- Lrp2: (TS15, immunohistochemistry) PMID:17283184
- Lrp4: (TS15, RNA in situ) PMID:37091972
- Lrp5: (TS15, RNA in situ) PMID:37091972
- Lrrtm1: (TS16, RNA in situ) PMID:16860615
- Lrrtm3: (TS16, RNA in situ) PMID:16860615
- Lztr1: (TS15, RNA in situ) PMID:14613977
- Lzts2: (TS15, RNA in situ) PMID:21949185
- Map1b: (TS15, immunohistochemistry) PMID:8651505
- Map2k4: (TS15, immunohistochemistry) PMID:15731347
- Mapk8 (mitogen-activated protein kinase 8): (TS15, immunohistochemistry) PMID:15731347
- Mapk8ip3: (TS16, western) PMID:28259553
- Mapk9: (TS15, immunohistochemistry) PMID:15731347
- Mcl1: (TS16, western) PMID:33959612
- Mcts2: (TS15, RNA in situ) PMID:24063864
- Mecom: (TS15, RNA in situ) PMID:9256345
- Med28: (TS15, RNA in situ) PMID:26445504
- Meg3 (maternally expressed 3): (TS15, RNA in situ) PMID:9626496
- Mir107: (TS15, RNA in situ) PMID:20558326
- Mir15b: (TS16, RT-PCR) PMID:25344561
- Mirg: (TS15, RNA in situ) PMID:22033866
- Mki67: (TS15, immunohistochemistry) PMID:19414008
- Mpp4 (membrane protein, palmitoylated 4 (MAGUK p55 subfamily member 4)): (TS15, RNA in situ) PMID:12127943
- Msx1: (TS15, RNA in situ) PMID:18818376; (TS15, RNA in situ) PMID:1685989
- Msx2: (TS16, RNA in situ) PMID:11861914
- mt-Rnr2: (TS16, RT-PCR) PMID:9685670
- Mthfd1l: (TS15, RNA in situ) PMID:19948730
- Mthfd2: (TS15, RNA in situ) PMID:19948730
- Mthfd2l: (TS15, RNA in situ) PMID:24733394
- Mybl2: (TS16, RNA in situ) PMID:8649849
- Mycn: (TS15, RNA in situ)
- Myt1 (myelin transcription factor 1): (TS15, RNA in situ) PMID:24214099
- Ndn: (TS16, RNA in situ) PMID:14643685
- Ndst1: (TS16, RT-PCR) PMID:12460940
- Ndst3: (TS16, RT-PCR) PMID:12460940
- Nkx2-1 (NK2 homeobox 1): (TS15, immunohistochemistry) PMID:29217200; (TS15, RNA in situ) PMID:11820816; 1 more
- Nkx2-2: (TS16, immunohistochemistry) PMID:16148239; (TS15, RNA in situ) PMID:10603087
- Nnat: (TS15, RNA in situ) PMID:14613977
- Notch1 (notch 1): (TS15, RNA in situ) PMID:8645602; (TS15, RNA in situ) PMID:34698766
- Notch3: (TS15, RNA in situ) PMID:8645602
- Npas4: (TS15, RNA in situ) PMID:24887558
- Nr6a1: (TS15, RNA in situ) PMID:16530751
- Nrarp: (TS15, RNA in situ) PMID:11783997
- Nsun2: (TS15, RNA in situ) PMID:23816522
- Nsun3: (TS15, RNA in situ) PMID:23816522
- Nsun4 (NOL1/NOP2/Sun domain family, member 4): (TS15, RNA in situ) PMID:23816522
- Nsun5 (NOL1/NOP2/Sun domain family, member 5): (TS15, RNA in situ) PMID:23816522
- Nsun7: (TS15, RNA in situ) PMID:23816522
- Ntrk2: (TS15, RNA in situ) PMID:2171894
- Ntrk3: (TS15, RNA in situ) PMID:8223273
- Nuak2: (TS15, RNA in situ) PMID:16715502
- Otx1: (TS15, RNA in situ) PMID:9486536
- Otx2: (TS16, RNA in situ) PMID:1353865; (TS15, RNA in situ) PMID:27466203; 17 more
- P2rx3: (TS15, immunohistochemistry) PMID:12351197
- Palmd: (TS15, RNA in situ) PMID:16765103
- Patz1 (POZ (BTB) and AT hook containing zinc finger 1): (TS15, RNA in situ) PMID:22886576
- Pax2: (TS15, RNA in situ) PMID:9486536; (TS15, RNA in situ) PMID:10536237; 4 more
- Pax5 (paired box 5): (TS15, RNA in situ) PMID:7577673
- Pax6: (TS15, immunohistochemistry) PMID:38388531; (TS15, immunohistochemistry) PMID:16973151; 12 more
- Pcdh19: (TS15, RNA in situ) PMID:16682261
- Pde4d: (TS15, RNA in situ) PMID:24220334
- Pgap2: (TS15, knock-in reporter) PMID:31232685
- Pgm1 (phosphoglucomutase 1): (TS15, RNA in situ) PMID:42093611; (TS15, RNA in situ)
- Plagl1: (TS16, RNA in situ) PMID:30896835
- Plod1: (TS15, RNA in situ) PMID:16996725
- Plod2: (TS15, RNA in situ) PMID:16996725
- Plod3: (TS15, RNA in situ) PMID:16996725
- Pou3f1 (POU domain, class 3, transcription factor 1): (TS15, immunohistochemistry) PMID:8652411
- Ppm1l: (TS15, knock-in reporter) PMID:27680501
- Prdm12: (TS15, RNA in situ) PMID:19050759
- Prkd3: (TS15, RNA in situ) PMID:16377259
- Ptch1: (TS15, knock-in reporter) PMID:19732765; (TS15, RNA in situ) PMID:12397106
- Ptma: (TS15, RNA in situ) PMID:7851522
- Ptpra: (TS15, RNA in situ) PMID:8887319
- Rai14: (TS15, RNA in situ) PMID:11042181
- Rapgef5: (TS15, RNA in situ) PMID:31163262
- Rbm47: (TS15, RNA in situ) PMID:24916387
- Rgma: (TS15, RNA in situ) PMID:14678836
- Rhbdl3: (TS16, RNA in situ) PMID:11900977
- Rian: (TS15, RNA in situ) PMID:19194500
- Ring1: (TS15, RNA in situ) PMID:9312051
- Rmp64: (TS15, RNA in situ) PMID:19906856
- Ror2: (TS15, RNA in situ) PMID:11429290; (TS15, RNA in situ) PMID:10651906
- Rspo1 (R-spondin 1): (TS16, RNA in situ) PMID:14732490; (TS16, northern) PMID:14732490; 1 more
- Rspo2: (TS15, RNA in situ) PMID:17904116; (TS15, RNA in situ) PMID:17035101; 1 more
- Rspo3: (TS15, RNA in situ) PMID:17035101
- Rspo4 (R-spondin 4): (TS15, RNA in situ) PMID:17035101
- Rttn: (TS15, knock-in reporter) PMID:11900971
- Sall1 (spalt like transcription factor 1): (TS16, RNA in situ) PMID:11231076; (TS15, RNA in situ) PMID:14613977
- Sall2: (TS15, RNA in situ) PMID:18818376
- Sall3 (spalt like transcription factor 3): (TS16, RNA in situ) PMID:8798152; (TS16, RNA in situ) PMID:11231076
- Scube2: (TS15, RNA in situ) PMID:11287194
- Selenop: (TS15, RNA in situ) PMID:18956332
- Sfrp1: (TS15, RNA in situ) PMID:9739103; (TS15, immunohistochemistry) PMID:29109536; 1 more
- Sfrp2: (TS15, RNA in situ) PMID:16973151
- Shh: (TS15, northern) PMID:7916661; (TS15, RNA in situ) PMID:9858693; 15 more
- Shisa2: (TS15, RNA in situ) PMID:16773659
- Sim2: (TS15, RNA in situ) PMID:8906497
- Six3: (TS15, RNA in situ) PMID:17241623; (TS15, RNA in situ) PMID:17084678; 4 more
- Six3os1: (TS15, RNA in situ) PMID:17084678
- Slc19a1 (solute carrier family 19 (folate transporter), member 1): (TS15, RNA in situ) PMID:12887734
- Slc39a5 (solute carrier family 39 (metal ion transporter), member 5): (TS15, RNA in situ) PMID:14613977
- Smad1: (TS15, RNA in situ) PMID:9566949
- Smad2: (TS15, RNA in situ) PMID:9566949
- Smoc1: (TS15, RNA in situ) PMID:21194678
- Snx3: (TS15, RNA in situ) PMID:20817026
- Sod1: (TS16, RNA in situ) PMID:17786570
- Sod3 (superoxide dismutase 3, extracellular): (TS15, RNA in situ) PMID:21156216
- Sox1: (TS15, immunohistochemistry) PMID:38388531
- Sox2: (TS15, RNA in situ) PMID:29321583
- Sox2ot: (TS15, RNA in situ) PMID:29321583
- Sox3 (SRY (sex determining region Y)-box 3): (TS15, RNA in situ) PMID:8625802
- Sox9: (TS16, RNA in situ) PMID:7704017; (TS15, RNA in situ) PMID:9119111
- Sp8: (TS15, RNA in situ) PMID:15358670
- Spred2: (TS15, knock-in reporter) PMID:20882678
- Spry1: (TS15, RNA in situ) PMID:10498682
- Spry2: (TS15, RNA in situ) PMID:10498682; (TS16, RNA in situ) PMID:11960706
- Spry4: (TS15, RNA in situ) PMID:10498682
- Sptbn4 (spectrin beta, non-erythrocytic 4): (TS15, RNA in situ) PMID:11294830
- Srf: (TS15, RNA in situ) PMID:25020278
- St18: (TS15, RNA in situ) PMID:24214099
- Stra6: (TS15, RNA in situ) PMID:9203140
- Strap: (TS15, RNA in situ) PMID:33230114
- Tcf7l2 (transcription factor 7 like 2, T cell specific, HMG box): (TS15, RNA in situ) PMID:9784592
- Tcirg1: (TS15, RNA in situ) PMID:11393791
- Tfap2c: (TS15, RNA in situ) PMID:8808408
- Tgif1: (TS15, RNA in situ) PMID:16284942; (TS15, RNA in situ) PMID:29391420
- Thoc6: (TS15, RT-PCR) PMID:38388531
- Timeless: (TS16, immunohistochemistry) PMID:12950082
- Tmed2: (TS15, RNA in situ) PMID:20178780
- Trabd2b (TraB domain containing 2B): (TS15, RNA in situ) PMID:25354456; (TS16, RNA in situ) PMID:25354456
- Tspan5 (tetraspanin 5): (TS16, RNA in situ) PMID:11472858
- Ttc21b: (TS15, RNA in situ) PMID:19732765
- Tubb3: (TS15, immunohistochemistry) PMID:24214099
- Usp22: (TS15, knock-in reporter) PMID:30718289; (TS15, RNA in situ) PMID:16378762
- Utp6 (UTP6 small subunit processome component): (TS15, RNA in situ) PMID:24711647
- Vangl2: (TS15, RNA in situ) PMID:11709546
- Vax1: (TS15, RNA in situ) PMID:9636075; (TS15, RNA in situ) PMID:10421837
- Vegfa: (TS15, RT-PCR) PMID:38388531; (TS15, knock-in reporter) PMID:21803034
- Wdr35: (TS15, RNA in situ) PMID:21473986
- Wnt1: (TS15, RNA in situ) PMID:8275860
- Wnt3: (TS15, RNA in situ) PMID:8275860
- Wnt3a: (TS15, RNA in situ) PMID:8275860
- Wnt4: (TS15, RNA in situ) PMID:8275860
- Wnt5a: (TS15, RNA in situ) PMID:8275860
- Wnt7a: (TS15, RT-PCR) PMID:38388531; (TS15, RNA in situ) PMID:8275860
- Wnt7b: (TS15, RNA in situ) PMID:18452488; (TS15, RNA in situ) PMID:8275860; 1 more
- Wnt8b: (TS15, RNA in situ) PMID:19185060; (TS15, RNA in situ) PMID:18452488
- Wnt9a (WNT family member 9A): (TS15, RNA in situ) PMID:26755703
- Yy1: (TS16, RNA in situ) PMID:11861914
- Zbtb35: (TS15, RNA in situ) PMID:12163020
- Zfp423 (zinc finger protein 423): (TS15, knock-in reporter) PMID:17524391
- Zfp462: (TS15, RNA in situ) PMID:17207666; (TS15, RNA in situ) PMID:17353115
- Zfp503: (TS15, RNA in situ) PMID:21945624
- Zfp536: (TS15, RNA in situ) PMID:19398580
- Zic2: (TS15, RNA in situ) PMID:29391420

Identifier: EMAPA:16640
Parent terms: part of future brain
Child terms with annotated genes: diencephalon (6016); telencephalon (8752); future forebrain floor plate (2); future forebrain roof plate (2); future forebrain lateral wall (3170); interventricular foramen (4)
